Set: HCC461
Species: Homo sapiens
Database: Harmonizome dataset DepMap CRISPR Gene Dependency
Link: https://depmap.org/portal/cell_line/ACH-000339
Set type: cell line
Association: gene-cell line associations by sensitivity of cell line to gene knockdown
Measurement: relative cell proliferation

Genes (142):
TMTC1, NEMP1, ETFBKMT, MTRR, SLC16A3, TSSK2, GJD4, SPATA31A3, MTR, MPLKIP, FOXA2, DMP1, DOCK5, CEMIP2, CCS, CFAP95, MAP2K7, CNEP1R1, RAP1A, FNDC8, POTED, PPBP, FITM2, DND1, MON2,
PRPSAP2, GDA, PROS1, RNF25, GLS, CCL16, EGLN2, CDH2, RSU1, CCL13, PALS1, BCAP31, CHMP1A, KRTAP6-2, ENTREP2, SLC25A48, LHX5, UBALD1, ZEB1, RNH1, FCHO2, SRRM4, NR2F2, EGLN1, KCTD1,
FAM222A, PPCDC, BCAR1, OR8J3, FGF5, PRKAR1A, CRK, OR5H14, SEPTIN14, CLCNKB, ZAP70, C1QTNF4, H3-5, GREM1, GSAP, ADRA2A, AQP2, GPD1L, FAR2, FBXO10, FBXO42, JUN, PTPN1, RAPH1, CDV3,
CCDC6, TUBA8, DNAI7, ELMO2, SLC15A2, NKX2-2, ELAVL1, SLC7A6, ATG9A, NUPR2, TP53I11, BMAL2, RNASE8, OR4A5, SDHA, GMIP, KIF12, RBM5, GJB3, FUBP1, WFDC5, OR4D10, NUDT2, LEMD2, PARP1,
ZFP36L1, BECN1, SYNPR, GOT2, SPATA31A7, CFAP100, NCOA4, BCL11B, PYDC1, OR6C2, EXOC4, DMKN, VDR, UXS1, LYRM9, VTN, PGP, MFAP4, KLHL40, PKN2, B3GNT3, LIMA1, RNF212B, TBL1XR1, CCL27,
UVRAG, BCAR3, LCMT1, ACVR1C, DHODH, SAPCD2, C1orf162, LMNA, SLC7A5, CCNT2, GOT1, OR5A1, SDHAF2, KHDC3L, C19orf25, PKN1, BMP6
